# abacavir CTD 00003464

Organism: Homo sapiens
Source: Enrichr library DSigDB
Set type: genes related to a drug: targets, kinase assay hits, perturbation signatures and literature links
Resource: http://tanlab.ucdenver.edu/DSigDB/DSigDBv1.0/

Genes (18):
ABCC1, ABCC2, ABCC3, ADH1A, ALB, CRP, GFAP, HLA-B, HLA-C, IFNG, IL13, IL4, MMP9, MPO, SYP, TERT, TNF, UCP1
